Organism: Macaca mulatta
Source: Gene Ontology annotations
Aspect: biological process
Evidence codes: IBA biological aspect of ancestor; IEA electronic annotation

Genes annotated directly: involved in, IEA; IBA (6):
TIMM17A, TOMM20, TIMM44, TOMM40, TIMM17B, TOMM40L

Genes annotated directly: involved in, IEA (5):
- HSP90AA1 (heat shock protein 90 alpha family class A member 1)
- HSPA4 (heat shock protein family A (Hsp70) member 4)
- SAMM50 (SAMM50 sorting and assembly machinery component)
- TOMM34 (translocase of outer mitochondrial membrane 34)
- TOMM7 (translocase of outer mitochondrial membrane 7)

Genes annotated directly: involved in, IBA (8):
DNAJC15, DNAJC19, DNLZ, F7HB91, GRPEL1, ROMO1, TIMM50, TOMM70

Genes annotated directly: involved in, IBA; IEA (6):
- GRPEL2 (GrpE like 2, mitochondrial)
- H9H2V1
- TIMM21 (translocase of inner mitochondrial membrane 21)
- TIMM23 (translocase of inner mitochondrial membrane 23)
- TOMM20L (translocase of outer mitochondrial membrane 20 like)
- TOMM22 (translocase of outer mitochondrial membrane 22)

GO term: protein import into mitochondrial matrix
The import of proteins with mitochondrial targeting sequence from the cytosol across the mitochondrial outer and inner membranes into the matrix via TOM-TIM23-PAM.
Identifier: GO:0030150
Synonyms: mitochondrial matrix protein import; protein transport into mitochondrial matrix; TOM-TIM23-PAM presequence matrix import pathway
Parent terms: is a protein transmembrane import into intracellular organelle; is a protein localization to mitochondrion; is a import into the mitochondrion; is a mitochondrial protein import pathway
